negative regulation of developmental process
Drosophila melanogaster, Gene Ontology annotations

Any process that stops, prevents or reduces the rate or extent of development, the biological process whose specific outcome is the progression of an organism over time from an initial condition (e.g. a zygote, or a young adult) to a later condition (e.g. a multicellular animal or an aged adult).

Identifier: GO:0051093
Synonyms: down regulation of developmental process; down-regulation of developmental process; downregulation of developmental process
Parent terms: is a negative regulation of biological process; is a regulation of developmental process
Regulates: negatively regulates developmental process
Child terms with annotated genes: negative regulation of mitochondrial fusion (4); negative regulation of cell differentiation (96); negative regulation of salivary gland boundary specification (8); negative regulation of eclosion (1); negative regulation of retinal cell programmed cell death (7); negative regulation of male pigmentation (1); negative regulation of post-embryonic development (2); negative regulation of muscle organ development (5); negative regulation of developmental growth (91); negative regulation of nervous system development (86); negative regulation of entry into reproductive diapause (5); negative regulation of neuron projection regeneration (3); negative regulation of mitochondrial fission (2); negative regulation of neuron projection arborization (5); negative regulation of muscle tissue development (1); negative regulation of apoptotic process involved in development (2)
Aspect: biological process
Evidence codes: IEA electronic annotation

Genes annotated directly: involved in, IEA (4):
- crb (crumbs)
- Ser (Serrate)
- trc (tricornered)
- wts (warts)

Further genes annotated to more specific terms (212):
Mer Abd-B Ctr9 Ilp2 Cip4 tws spict Sox21a Ilp5 Bap60 Tl hiw RASSF8 Git ttk Srpk79D Him Rabex-5 tsh Rchy1 alph lig Spn LanA usp
ed Diap1 14-3-3epsilon mir-124 Itgbn ewg cact aop ena mts S6kII eve C1GalTA unc-104 He spas salm mir-252 Src64B Ilp3 Paris zfh1 Socs36E Tao ft
l(2)gl Ilp8 ush lark gig chm dj-1beta foxo CadN Galphaq p53 CSN5 slmb Fmr1 Abl HDAC1 Apc CG10508 Dlip3 kibra Fas2 Lrrk mir-210 gt Kr-h1
heix Rox8 Fak brm shn Mob2 gcm2 ago polo dpp goe N bb8 Su(H) Syp Ube3a erm mor mir-277 HDAC6 Akt trbl fkh srp sty
Mob4 Fsn raptor stj Galphao enok Ntan1 chn pnt osa Syx7 mir-14 Ptp61F ana brat Ras85D numb HDAC3 esg cher Rae1 cdi bnl Egfr Fbxl7
bun Rtca trk Lgr3 bif hpo Ire1 mir-1 TBPH Ac76E egr fry Pten Mad Strip Csk pav Tace aos Adck1 nanos wg repo Dad Bruce
mir-304 nwk btl sdk MAGE Ythdf cic Tsc1 tor plum heca Stat92E lwr scrib sd chico eya Octbeta1R Med InR WASp pros Nf1 ninaE gcm
bab1 tap mask spartin mir-996 RasGAP1 lqf nito norpA put Pink1 RtGEF dbo Snr1 sl Hsc70-3 mir-8 park scb sav Kdm5 Patr-1 SkpA neur ex
tkv Xbp1 dlg1 mir-279 Sdr mr Liprin-gamma Ide sgg Src42A TSG101 CG30159
